Cell type: Neural cells, Temporal cortex
Species: Homo sapiens
Database: singleCellBase
Subtypes: Neuronal nuclei; Excitatory neurons; Inhibitory neurons
Papers: Identification of epilepsy-associated neuronal subtypes and gene expression underlying epileptogenesis
Tissue: Temporal cortex

Markers, PMID 33028830 (1):
RBFOX3

Markers, PMID 33028830 (7):
CUX2, NR4A2, RORB, SATB2, SEMA3C, SLC17A7, TLE4

Markers, PMID 33028830 (10):
CALB2, GAD1, GAD2, LHX6, NDNF, PVALB, SOX6, SST, SULF1, VIP
